Phenotype: resistance to chemicals: decreased (azole)
Species: Nakaseomyces glabratus CBS 138
Database: Candida Genome Database phenotype annotations
Parent terms: is a resistance to chemicals: decreased

Genes whose perturbation gives this phenotype (8):
- RAD6 (E2 ubiquitin-conjugating protein RAD6): null, haploid, classical genetics PMID:40850399
- TPO3: null, haploid, classical genetics PMID:24576949
- ADA3: null, haploid, classical genetics PMID:36715154
- SGF73 (deubiquitination module subunit SGF73): null, haploid, classical genetics PMID:37844959
- YOR1 (ATP-binding cassette transporter YOR1): null, haploid, classical genetics, nitrogen starvation PMID:35038899
- IPT1 (inositolphosphotransferase): null, haploid, classical genetics, both imidazoles and triazoles PMID:35887407
- ERG6 (sterol 24-C-methyltransferase): null, haploid, classical genetics, catechin increases efficacy of azoles in mutant PMID:39452706
- GCN5 (histone acetyltransferase GCN5): null, haploid, classical genetics PMID:36715154
